Curated Gene Ontology annotations of one organism
Evidence codes: ISS sequence or structural similarity

symbiont-mediated activation of host autophagy (biological process, GO:0039520)
- P17594 (Genome polyprotein): involved in, ISS

symbiont-mediated suppression of host mRNA export from nucleus (biological process, GO:0039522)
- P17594: involved in, ISS

host cell cytoplasmic vesicle membrane (cellular component, GO:0044162)
- P17594: located in, ISS

Organism: Encephalomyocarditis virus strain emc-d diabetogenic
